# receptor antagonist activity (GO:0048019)

Organism: Homo sapiens
Source: miEAA, GO Annotations indirect mature

microRNAs (379):
hsa-let-7c-3p, hsa-miR-1-3p, hsa-miR-106a-5p, hsa-miR-106b-5p, hsa-miR-10a-5p, hsa-miR-10b-5p, hsa-miR-1178-5p, hsa-miR-1182, hsa-miR-1184, hsa-miR-1193, hsa-miR-1199-5p, hsa-miR-1224-3p, hsa-miR-1225-5p, hsa-miR-1227-5p, hsa-miR-1228-3p, hsa-miR-1229-5p, hsa-miR-1234-3p, hsa-miR-124-3p, hsa-miR-1243, hsa-miR-125b-5p, hsa-miR-1260b, hsa-miR-1265, hsa-miR-1266-3p, hsa-miR-127-5p, hsa-miR-128-1-5p,
hsa-miR-128-2-5p, hsa-miR-1288-5p, hsa-miR-1293, hsa-miR-1296-5p, hsa-miR-1299, hsa-miR-138-2-3p, hsa-miR-140-3p, hsa-miR-140-5p, hsa-miR-142-3p, hsa-miR-142-5p, hsa-miR-1468-3p, hsa-miR-1468-5p, hsa-miR-1470, hsa-miR-148b-3p, hsa-miR-150-5p, hsa-miR-152-3p, hsa-miR-154-5p, hsa-miR-155-5p, hsa-miR-16-2-3p, hsa-miR-17-5p, hsa-miR-1827, hsa-miR-183-3p, hsa-miR-183-5p, hsa-miR-186-3p, hsa-miR-188-5p,
hsa-miR-1909-3p, hsa-miR-190a-5p, hsa-miR-190b-5p, hsa-miR-1914-3p, hsa-miR-1914-5p, hsa-miR-193a-5p, hsa-miR-195-3p, hsa-miR-197-3p, hsa-miR-197-5p, hsa-miR-1976, hsa-miR-19a-5p, hsa-miR-19b-1-5p, hsa-miR-19b-2-5p, hsa-miR-203a-5p, hsa-miR-203b-3p, hsa-miR-2052, hsa-miR-20a-5p, hsa-miR-20b-5p, hsa-miR-2116-5p, hsa-miR-214-3p, hsa-miR-218-5p, hsa-miR-219b-5p, hsa-miR-22-5p, hsa-miR-221-3p, hsa-miR-222-3p,
hsa-miR-2276-5p, hsa-miR-2355-5p, hsa-miR-2392, hsa-miR-25-3p, hsa-miR-2682-3p, hsa-miR-26b-3p, hsa-miR-26b-5p, hsa-miR-27a-3p, hsa-miR-27b-5p, hsa-miR-28-3p, hsa-miR-2861, hsa-miR-2909, hsa-miR-299-5p, hsa-miR-29a-3p, hsa-miR-29a-5p, hsa-miR-302a-3p, hsa-miR-302b-3p, hsa-miR-302c-3p, hsa-miR-302d-3p, hsa-miR-302e, hsa-miR-30a-5p, hsa-miR-30b-5p, hsa-miR-30c-5p, hsa-miR-30d-5p, hsa-miR-30e-5p,
hsa-miR-31-5p, hsa-miR-3117-3p, hsa-miR-3120-3p, hsa-miR-3121-3p, hsa-miR-3126-3p, hsa-miR-3130-3p, hsa-miR-3132, hsa-miR-3145-5p, hsa-miR-3150b-3p, hsa-miR-3151-3p, hsa-miR-3159, hsa-miR-3169, hsa-miR-3174, hsa-miR-3176, hsa-miR-3177-5p, hsa-miR-3184-5p, hsa-miR-3187-3p, hsa-miR-3190-5p, hsa-miR-3200-5p, hsa-miR-320a-3p, hsa-miR-320b, hsa-miR-320c, hsa-miR-320d, hsa-miR-335-5p, hsa-miR-33a-5p,
hsa-miR-33b-5p, hsa-miR-342-3p, hsa-miR-3609, hsa-miR-3613-3p, hsa-miR-3619-5p, hsa-miR-3646, hsa-miR-3650, hsa-miR-3659, hsa-miR-3661, hsa-miR-3663-5p, hsa-miR-3664-5p, hsa-miR-3665, hsa-miR-3679-3p, hsa-miR-3680-3p, hsa-miR-3691-3p, hsa-miR-370-5p, hsa-miR-371a-3p, hsa-miR-371a-5p, hsa-miR-371b-5p, hsa-miR-372-3p, hsa-miR-372-5p, hsa-miR-373-3p, hsa-miR-373-5p, hsa-miR-374a-3p, hsa-miR-376c-3p,
hsa-miR-378a-5p, hsa-miR-378j, hsa-miR-381-3p, hsa-miR-382-5p, hsa-miR-383-3p, hsa-miR-3912-3p, hsa-miR-3914, hsa-miR-3922-3p, hsa-miR-3925-3p, hsa-miR-423-5p, hsa-miR-4275, hsa-miR-4282, hsa-miR-4287, hsa-miR-4293, hsa-miR-4303, hsa-miR-431-3p, hsa-miR-4312, hsa-miR-4325, hsa-miR-4330, hsa-miR-4418, hsa-miR-4429, hsa-miR-4435, hsa-miR-4438, hsa-miR-4446-5p, hsa-miR-4452,
hsa-miR-4454, hsa-miR-4455, hsa-miR-4464, hsa-miR-4483, hsa-miR-4490, hsa-miR-449b-3p, hsa-miR-450b-3p, hsa-miR-4512, hsa-miR-4518, hsa-miR-4527, hsa-miR-4539, hsa-miR-4640-5p, hsa-miR-4658, hsa-miR-4661-3p, hsa-miR-4667-3p, hsa-miR-4668-3p, hsa-miR-4677-5p, hsa-miR-4680-5p, hsa-miR-4684-5p, hsa-miR-4685-3p, hsa-miR-4690-5p, hsa-miR-4691-3p, hsa-miR-4696, hsa-miR-4701-5p, hsa-miR-4704-3p,
hsa-miR-4707-3p, hsa-miR-4714-5p, hsa-miR-4716-5p, hsa-miR-4717-3p, hsa-miR-4726-5p, hsa-miR-4731-5p, hsa-miR-4738-3p, hsa-miR-4748, hsa-miR-4749-3p, hsa-miR-4755-3p, hsa-miR-4755-5p, hsa-miR-4759, hsa-miR-4764-5p, hsa-miR-4774-5p, hsa-miR-4775, hsa-miR-4781-3p, hsa-miR-4782-5p, hsa-miR-4784, hsa-miR-4796-3p, hsa-miR-4799-5p, hsa-miR-485-3p, hsa-miR-490-3p, hsa-miR-493-3p, hsa-miR-493-5p, hsa-miR-495-3p,
hsa-miR-498-5p, hsa-miR-5006-3p, hsa-miR-501-5p, hsa-miR-508-3p, hsa-miR-508-5p, hsa-miR-5088-3p, hsa-miR-5089-5p, hsa-miR-509-3-5p, hsa-miR-509-5p, hsa-miR-5100, hsa-miR-511-3p, hsa-miR-512-3p, hsa-miR-514a-5p, hsa-miR-515-5p, hsa-miR-516b-5p, hsa-miR-517-5p, hsa-miR-5186, hsa-miR-5187-5p, hsa-miR-5194, hsa-miR-519a-3p, hsa-miR-519b-3p, hsa-miR-519c-3p, hsa-miR-519d-3p, hsa-miR-519e-5p, hsa-miR-520a-3p,
hsa-miR-520b-3p, hsa-miR-520c-3p, hsa-miR-520d-3p, hsa-miR-520e-3p, hsa-miR-520f-5p, hsa-miR-520g-3p, hsa-miR-520h, hsa-miR-526b-3p, hsa-miR-539-3p, hsa-miR-541-5p, hsa-miR-548aa, hsa-miR-548ah-5p, hsa-miR-548ap-3p, hsa-miR-548p, hsa-miR-548s, hsa-miR-548t-3p, hsa-miR-550b-3p, hsa-miR-5583-3p, hsa-miR-5587-5p, hsa-miR-5589-5p, hsa-miR-5590-3p, hsa-miR-5684, hsa-miR-5688, hsa-miR-569, hsa-miR-5700,
hsa-miR-5701, hsa-miR-5706, hsa-miR-574-5p, hsa-miR-582-3p, hsa-miR-588, hsa-miR-590-3p, hsa-miR-6131, hsa-miR-6132, hsa-miR-615-3p, hsa-miR-616-5p, hsa-miR-618, hsa-miR-619-3p, hsa-miR-619-5p, hsa-miR-622, hsa-miR-631, hsa-miR-633, hsa-miR-635, hsa-miR-640, hsa-miR-642a-5p, hsa-miR-649, hsa-miR-6501-3p, hsa-miR-6503-5p, hsa-miR-6504-3p, hsa-miR-6506-5p, hsa-miR-6507-5p,
hsa-miR-6508-5p, hsa-miR-651-5p, hsa-miR-6512-5p, hsa-miR-6513-5p, hsa-miR-6515-3p, hsa-miR-652-5p, hsa-miR-653-5p, hsa-miR-657, hsa-miR-6721-5p, hsa-miR-6722-3p, hsa-miR-6726-3p, hsa-miR-6728-5p, hsa-miR-6732-3p, hsa-miR-6734-3p, hsa-miR-6734-5p, hsa-miR-6738-5p, hsa-miR-6751-3p, hsa-miR-6753-3p, hsa-miR-6755-5p, hsa-miR-6757-5p, hsa-miR-6762-5p, hsa-miR-6764-3p, hsa-miR-6767-3p, hsa-miR-6771-3p, hsa-miR-6774-5p,
hsa-miR-6778-3p, hsa-miR-6781-3p, hsa-miR-6790-3p, hsa-miR-6790-5p, hsa-miR-6793-3p, hsa-miR-6802-3p, hsa-miR-6807-5p, hsa-miR-6819-3p, hsa-miR-6821-3p, hsa-miR-6824-3p, hsa-miR-6825-5p, hsa-miR-6836-5p, hsa-miR-6839-5p, hsa-miR-6841-5p, hsa-miR-6843-3p, hsa-miR-6845-5p, hsa-miR-6848-3p, hsa-miR-6866-3p, hsa-miR-6867-5p, hsa-miR-6877-3p, hsa-miR-6879-3p, hsa-miR-6887-3p, hsa-miR-6889-3p, hsa-miR-6892-3p, hsa-miR-6895-5p,
hsa-miR-7-1-3p, hsa-miR-7-2-3p, hsa-miR-7106-5p, hsa-miR-7107-3p, hsa-miR-7107-5p, hsa-miR-7151-3p, hsa-miR-7152-3p, hsa-miR-7153-3p, hsa-miR-7156-3p, hsa-miR-7160-3p, hsa-miR-761, hsa-miR-765, hsa-miR-767-5p, hsa-miR-769-3p, hsa-miR-7703, hsa-miR-7977, hsa-miR-8067, hsa-miR-8076, hsa-miR-8083, hsa-miR-873-5p, hsa-miR-877-3p, hsa-miR-9-3p, hsa-miR-9-5p, hsa-miR-92a-3p, hsa-miR-92b-3p,
hsa-miR-93-5p, hsa-miR-942-5p, hsa-miR-944, hsa-miR-95-5p
